Relations of Homo sapiens DHRS13 in curated interaction databases, through Pathway Commons

DHRS13 interacts with ATP1A3 (BioGRID) [PMID 33961781]; BAG5 (BioGRID) [PMID 33961781]; C3orf52 (BioGRID) [PMID 33961781]; CCNF (BioGRID) [PMID 36114006]; CCT2 (BioGRID) [PMID 33961781]; DNAJC25 (BioGRID) [PMID 33957083]; FAS (BioGRID) [PMID 34917906]; FOXA1 (BioGRID) [PMID 30572598]; HSD17B11 (BioGRID) [PMID 34079125]; HSPA2 (BioGRID) [PMID 33961781]; HSPA6 (BioGRID) [PMID 33961781]; HSPA8 (BioGRID) [PMID 33961781]; KCNA2 (BioGRID) [PMID 33961781]; KIF11 (IntAct/BioGRID) [PMID 26496610]; KIFBP (IntAct/BioGRID) [PMID 26186194, 28514442, 33961781]; LRRC55 (BioGRID) [PMID 33961781]; LRRC59 (BioGRID) [PMID 34079125]; MFSD4A (BioGRID) [PMID 33961781]; OTULINL (BioGRID) [PMID 31056421]; RAMP2 (BioGRID) [PMID 33961781]; RANBP6 (IntAct/BioGRID) [PMID 28514442, 33961781]; SEC61B (BioGRID) [PMID 32788342, 34079125]; SEC62 (BioGRID) [PMID 34079125]; SLC22A4 (BioGRID) [PMID 33961781]; SLC39A4 (BioGRID) [PMID 26186194].
DHRS13 interacts with ST7 (BioGRID) [PMID 29395067]; SYP (BioGRID) [PMID 33961781]; TMT1A (BioGRID) [PMID 34079125]; TNFSF8 (IntAct/BioGRID) [PMID 28514442, 33961781]; TRIM67 (BioGRID) [PMID 36215168]; WWOX (BioGRID) [PMID 30619736].